EGR1 (early growth response 1)
Homo sapiens, ChEA3 tissue library, endocrine glands

Content: genes co-expressed with the factor in samples of this tissue

Co-expressed genes (300):
IER2, FOS, NR4A1, BCAM, DOC2GP, BTG2, ENTREP1, EGR2, FOSB, JUNB, ZFP36, ZFP36L2, FOLR1, BMP7, LTBP4, JUND, MBD6, ESAM, MMP15, AC255361.1, IL22RA1, ACOX2, GOLGA8J, VSIG2, NKX2-1,
VEGFA, FHIP1B, FAAH, GGTLC1, IFT140, ZSCAN18, LGI3, TMPRSS13, PAX8, SLCO2A1, FOXA2, ST6GALNAC2, JUN, PBX2, ATF3, UTS2R, VEGFC, CLDN3, FBF1, RECQL5, ID4, RPL39P40, APMAP, PATZ1, HIRA,
SLC25A42, TDRP, KIF12, ARHGEF19, SF1, RP11-486B10.4, KRT18P13, GALNT18, C16orf89, GRK1, CAPSL, UPF3A, CCN1, EPCAM, TP53I11, MUC20P1, RORC, GSTM2, GOLGA8N, MYO15B, USP20, ZBED2, SOD3, CNKSR1, CRABP1,
CIMAP1C, LRRC75B, DUOXA1, AKT2, ALS2CL, LTBP3, AGER, TMEM198B, KRTDAP, HSD17B6, PPP1R14C, ARVCF, PRDM16, FMOD, CDK5RAP3, CPE, MMP28, RUSF1, PBX4, TG, DUOXA2, MT1F, PAN2, TPD52, TRAF4,
RXRB, GPX3, SEMA4A, SCN4B, DEFB124, TRIB1, LENG8, COL23A1, ANXA9, KLF5, MNMIP1, EPB41L4B, ALKAL1, JMJD7-PLA2G4B, RHPN1, RBBP8NL, SRF, SEPTIN4, CLIC3, CRY2, KCTD10, CERS4, ABO, DCAF8, RING1,
CWH43, ZMAT1, TOM1L2, HSD17B3, RAB11B, PRKCZ, GLCCI1, ARHGEF17, ECHDC2, CD81, TSC2, PPIL2, RASSF4, ESRP2, TTYH2, EVPL, WDR6, GGT7, PLAAT2, ACSF2, CCDC187, ENDOU, ECRG4, SLC25A29, CELSR2,
LCN12, CCN2, DUSP1, OLFML2A, LUC7L2, PDIA3, ZMIZ2, OR6R1P, EPS8L1, AIF1L, FBN3, SMR3A, MAGOH2P, CPSF7, SOX9, SOCS3, CD34, SDC2, LIMK2, KCNC3, DUOX1, PGF, PPARD, CPXM1, HDAC1,
PBXIP1, ASAH1, NYNRIN, SLC38A10, PCP4, PRSS8, TSPOAP1, GLB1L2, MYLIP, ENPP7P11, RIPK3, TMEM50B, MAPK15, PLXNB1, EBF4, PRSS16, ACAD8, CRIP1, PJVK, CYTH1, MTERF4, SRSF5, REEP5, SLC6A13, RIOX2,
CAMSAP3, EMC10, ATP4B, BTBD17, TARDBPP2, KIT, RP4-816N1.8, POGZ, OR7E102P, HERC2P11, FAM181A, TPT1, CCL8, ABHD12, PRR15L, PLVAP, CRIP2, CNDP2, MARCKSL1, SLC20A2, KSR1, RGL3, RBPMS, ANO7L1, SCX,
DDX5, EPHB6, NT5C2, AGR3, ID1, ANGPTL5, SORD, IQCN, FOXE1, PNPLA7, RP11-206L10.2, UBA7, RCBTB2, F11R, CTD-3116E22.6, CDH16, ITM2B, ABAT, UBTF, APLP2, RTN3, SELENBP1, PRAG1, TEKT2, RP11-242D8.2,
PLEKHH1, GJB6, LRCH4, MUC15, TRPC2, CRELD1, CDRT15P14, FOXJ1, RAPGEF3, GORASP1, CIRBP, SALL1, IP6K3, GPRC5A, RP11-949J7.8, CA4, RP4-669P10.19, NRBP2, AC000095.9, SRRM2, PGAP3, PTPN21, CYP4F32P, SLC4A5, GRID1,
CTBP2, BPIFA2, TPMT, TSPEAR, KLHL14, SPACA5, SPARCL1, IYD, LINGO4, ZNF300P1, GBA2, HNRNPH1, CSGALNACT1, ADGRG1, PLA2G6, AKAP17A, ABCA2, PDE8B, PODXL, SUMO2P19, GSE1, PILRB, EGR3, TMEM9B, EPS8L2
